TERF2 (telomeric repeat binding factor 2)
Homo sapiens, ChEA3 tissue library, retina

Content: genes co-expressed with the factor in samples of this tissue

Co-expressed genes (300):
TOX4, OSBPL2, SNX27, MON1B, R3HDM2, SYN1, PHF12, VAMP2, ZSWIM7, MTATP6P1, U2AF1L4, SIN3A, POLR2A, MT-ATP8, TAB3, SHANK1, TMEM145, VAPB, STXBP1, HIRIP3, SLC17A7, CDK5R2, WWOX, AAK1, EP300,
VMA12, NCOR1, CABP1, NCOA6, HIVEP3, CDR1, MAP1LC3B, MAPK8IP2, NR1D1, SLC4A1, PRRT1, ARHGAP44, GRIN2C, KCTD1, RP11-34H11.6, WFDC2, DUSP8, RAB3A, ZNF385A, GNG13, TMEM74B, MAPDA, TRAC, NEUROD2, C2CD2,
CACNG3, NLRP9, CLDN5, RTP5, CACNG2, NOL4L, CHRNA2, RDH8, FEV, GPATCH1, SP2, ATP1B2, GPATCH8, CX3CL1, KCNC1, SAXO5, ATP6V0A1, PPP2R2C, F8A1, TLCD3B, PCBP3, SLC2A11, PIWIL1, VIPR1, GNAO1,
TMEM138, GSG1L, TSPAN7, BICRAL, EIF4ENIF1, RFFL, RTBDN, RIPOR1, TMEM127, SUSD6, LCMT2, SIK3, CLIP3, RNF111, ATP11A, PRDM2, KAT7, SYNJ1, ATP2B3, KCNAB3, ABCG4, COBLL1, SMAP2, TMEM59L, DHRS11,
SRCAP, PRR36, C19orf81, LSM12, BCOR, ARID1A, FAM193A, FAM157A, NAT16, PPT2, SLC25A44, SNCB, SMIM7, LINGO1, SAMD12, LASP1NB, U2AF1, SLC6A1, KRT17P1, PRPSAP1, MT3, MAP4K1, SYCE1L, TRAJ49, GABARAPL2,
ZNF467, ZNF746, NUP214, SLITRK2, MTND1P23, RSPH1, ARHGAP32, TTLL5, CFAP77, WIPF3, CALY, FAM222B, LMLN, STK35, OR13J1, PHACTR3, ZNF875, RCVRN, CSNK1G1, ZSWIM1, RERE, PCSK1N, ANKRD33, RBFOX1, ZC3H12B,
SMG7, SNAP91, ZNF808, ZNF701, DEDD, GSC2, GAREM1, RP11-154D6.2, FAM120B, RP11-624J6.2, RAB4B, FITM2, CABLES2, PRMT8, RASGRF1, SLC24A3, SYT3, CNTNAP5, MLLT6, SPTBN4, ASB8, STAC2, SLC8A3, ZBTB7C, TPBGL,
LDOC1, RNF157, NTM, KCNG4, CYB5D1, CEP120, ESRRB, RETREG3, YLPM1, GNAS, KCNIP2, JMJD6, PPP2R5B, YPEL3, LIN7B, NPM1P40, TRAPPC2, DYM, STX1B, FLACC1, ATP6V1G2, SULT4A1, NRTN, ZNF611, PCP4L1,
VPS53, CBX4, ACHE, BBOF1, ARRB2, AFF2, FAM161B, CTXN2, CNRIP1, ASCL4, CFAP20, UNC5A, DRD2, TSPYL2, OPN4, CCDC136, SLC24A2, SMIM45, MNT, ZNF385C, PPM1J, SAT2, RTL8A, GNAZ, PDZD2,
PPARGC1B, BICRA, PLCB1, MEF2D, ZBTB7A, PABPC1L2B, CKMT1A, UBE2QL1, SYNGR3, POU6F1, MTND2P28, TCEAL6, LYPD5, ZFR2, EPB41L1, MT-ND5, PHF1, ANKRD34A, TOB2, ATXN2, PRPF8, TUSC2, GPR155, HIPK2, ASPHD2,
TCEAL2, ARHGAP26, ENO2, VPS35, MADD, AKNA, C1QL2, ZNF549, POM121, IKZF4, AP3B2, PDE4A, NRN1, CAMK2N2, GRIPAP1, EIF4E1B, ELMO2, OR7E11P, FAM117A, TRNP1, RIMKLA, KCNJ10, VPS4A, DLGAP3, USP2,
KLC1, PVALB, SLC8A2, IQSEC1, PPFIA3, TMEM108, SLC32A1, PIP4P1, BEAN1, BCAS3, KCNB1, INPP5J, C9orf78, KRT40, SGSM1, ESPN, CAMTA1, MECP2, DHRS7, GABRA6, TAF12, CCDC127, SIPA1L1, RTN4RL1, RP11-364B6.2
